CTCF_fibroblast of gingiva_hg19_2
Homo sapiens, Harmonizome dataset ENCODE Transcription Factor Binding Site Profiles

Set type: transcription factor binding site profile
Association: gene-transcription factor binding site profile associations by binding of transcription factor near transcription start site of gene in cell line
Measurement: transcription factor DNA-binding by ChIP-seq

Genes (2163):
A2ML1, A4GALT, AAA1, AAAS, AADAT, AAGAB, AAK1, AAMDC, AAMP, AANAT, AARD, AARS2, AASDH, AASDHPPT, AATF, ABCA1, ABCA15P, ABCA17P, ABCA2, ABCA3, ABCA7, ABCB10, ABCB6, ABCB7, ABCB8,
ABCC10, ABCC3, ABCC4, ABCC5, ABCD1, ABCD2, ABCD4, ABCE1, ABCF2, ABHD1, ABHD12, ABHD14A, ABHD14A-ACY1, ABHD14B, ABHD15, ABHD17C, ABHD18, ABHD3, ABHD4, ABHD5, ABHD6, ABHD8, ABI1, ABI2, ABLIM3,
ABR, ABT1, ABTB2, ABTB3, ACAA1, ACAD10, ACAD11, ACAD8, ACADVL, ACAP2, ACAP3, ACBD3, ACBD4, ACBD5, ACBD6, ACBD7, ACCS, ACER2, ACER3, ACHE, ACIN1, ACKR3, ACLY, ACO1, ACOT1,
ACOT11, ACOT12, ACOT13, ACOT2, ACOT7, ACOX1, ACP2, ACP3, ACP6, ACRV1, ACSF2, ACSL1, ACSL3, ACSS1, ACSS2, ACSS3, ACTA2, ACTB, ACTC1, ACTG1, ACTL10, ACTL6A, ACTL8, ACTN1, ACTN4,
ACTR1A, ACTR1B, ACTR3, ACTR6, ACTR8, ACVR1, ACVR1C, ACVR2A, ACY1, ACYP1, ACYP2, ADA, ADAM12, ADAM15, ADAM17, ADAM22, ADAM23, ADAM32, ADAM33, ADAMTS1, ADAMTS10, ADAMTS12, ADAMTS14, ADAMTS15, ADAMTS16,
ADAMTS17, ADAMTS19, ADAMTS2, ADAMTS3, ADAMTS4, ADAMTS5, ADAMTS7, ADAMTS8, ADAMTS9, ADAMTS9-AS2, ADAMTSL2, ADAMTSL4, ADAMTSL5, ADAP1, ADAP2, ADCK1, ADCK5, ADCY1, ADCY2, ADCY4, ADCYAP1, ADD2, ADGRA3, ADGRB2, ADGRE5,
ADGRG2, ADGRG3, ADGRG6, ADGRL2, ADIPOR1, ADIRF, ADISSP, ADK, ADM, ADM5, ADNP, ADORA1, ADORA2B, ADPGK, ADPRM, ADPRS, ADRA1B, ADRA1D, ADRA2A, ADRA2B, ADRB3, ADRM1, ADSL, ADSS1, ADSS2,
AEBP1, AEN, AFAP1L2, AFF1, AFG3L2, AFMID, AFP, AFTPH, AGA, AGAP1, AGAP11, AGAP3, AGBL3, AGBL5, AGFG1, AGMAT, AGO1, AGO2, AGPAT2, AGPAT5, AGRN, AGTPBP1, AGTRAP, AHCY, AHCYL1,
AHDC1, AHNAK, AHSA1, AHSA2P, AHSG, AIF1L, AIFM1, AIG1, AIMP2, AIP, AIPL1, AIRIM, AJAP1, AJM1, AJUBA, AK3, AK9, AKAP1, AKAP12, AKAP5, AKAP8L, AKIRIN2, AKR1A1, AKR1B1, AKR1B15,
AKR1C2, AKR1E2, AKT1, ALAD, ALCAM, ALDH16A1, ALDH1A2, ALDH1B1, ALDH1L2, ALDH3A2, ALDH3B1, ALDH5A1, ALDH6A1, ALDH7A1, ALDH9A1, ALDOA, ALG10, ALG10B, ALG11, ALG13, ALG1L1P, ALG3, ALG5, ALG6, ALG8,
ALG9, ALK, ALKBH1, ALKBH2, ALKBH3, ALKBH4, ALKBH5, ALKBH8, ALMS1, ALOX12P2, ALOXE3, ALPL, ALS2, ALS2CL, AMACR, AMDHD1, AMER1, AMFR, AMIGO2, AMIGO3, AMMECR1L, AMOTL1, AMPD3, AMZ1, AMZ2P1,
ANAPC1, ANAPC10, ANAPC16, ANAPC2, ANAPC5, ANAPC7, ANG, ANGEL1, ANGPT1, ANGPTL2, ANGPTL4, ANGPTL5, ANK2, ANKAR, ANKFY1, ANKH, ANKHD1, ANKHD1-EIF4EBP3, ANKIB1, ANKK1, ANKLE1, ANKLE2, ANKMY1, ANKRD10, ANKRD11,
ANKRD13B, ANKRD13C, ANKRD13D, ANKRD16, ANKRD17, ANKRD18A, ANKRD18B, ANKRD18DP, ANKRD19P, ANKRD2, ANKRD20A2P, ANKRD20A3P, ANKRD20A4P, ANKRD20A5P, ANKRD26, ANKRD30BL, ANKRD31, ANKRD33, ANKRD34A, ANKRD36, ANKRD36B, ANKRD39, ANKRD42, ANKRD44, ANKRD46,
ANKRD49, ANKRD50, ANKRD52, ANKRD53, ANKRD6, ANKRD63, ANKS6, ANO1, ANO3, ANO5, ANO6, ANO9, ANP32B, ANP32E, ANTXR1, ANTXR2, ANXA1, ANXA11, ANXA2P2, ANXA2R, ANXA4, ANXA5, ANXA6, ANXA7, AOC2,
AOX1, AP1AR, AP1G2, AP1S2, AP1S3, AP2A2, AP2M1, AP3B1, AP3M1, AP3M2, AP3S1, AP4B1, AP4E1, AP5M1, AP5S1, APAF1, APBA1, APBA2, APBA3, APBB1, APBB1IP, APBB2, APC, APEH, APH1B,
API5, APIP, APLF, APLP2, APMAP, APOA1, APOA5, APOB, APOBEC1, APOBEC3B, APOBEC3C, APOBEC3F, APOE, APOL2, APOM, APOO, APP, APPL2, APRT, AQP3, AQP6, AQP7, AQR, ARAF, ARAP1,
ARC, ARF1, ARF4, ARF5, ARF6, ARFGAP2, ARFGEF2, ARFIP1, ARFRP1, ARG2, ARHGAP10, ARHGAP11A, ARHGAP11B, ARHGAP12, ARHGAP17, ARHGAP19, ARHGAP19-SLIT1, ARHGAP20, ARHGAP21, ARHGAP22, ARHGAP24, ARHGAP26, ARHGAP27, ARHGAP29, ARHGAP4,
ARHGAP40, ARHGAP42, ARHGDIA, ARHGEF1, ARHGEF12, ARHGEF16, ARHGEF17, ARHGEF2, ARHGEF3, ARHGEF39, ARHGEF40, ARHGEF7, ARID1A, ARID1B, ARID2, ARID4A, ARID4B, ARID5A, ARID5B, ARIH1, ARIH2, ARIH2OS, ARK2N, ARL15, ARL2,
ARL2-SNX15, ARL2BP, ARL3, ARL4A, ARL4C, ARL5C, ARL6, ARL6IP1, ARL6IP4, ARL6IP5, ARL6IP6, ARL8B, ARMC10, ARMC12, ARMC5, ARMCX5, ARMCX5-GPRASP2, ARMCX6, ARMH1, ARMH4, ARPC1A, ARPC3, ARPC5, ARPC5L, ARPP19,
ARRB1, ARRB2, ARRDC1-AS1, ARRDC3, ARSA, ARSB, ARSI, ARSJ, ARSK, ART4, ARTN, ARV1, ASAH1, ASAP1, ASAP2, ASAP3, ASB6, ASB8, ASB9P1, ASCC1, ASCC2, ASCL2, ASF1A, ASF1B, ASGR1,
ASIC1, ASL, ASNS, ASNSD1, ASPA, ASPHD1, ASS1, ASTL, ATAD1, ATAD2, ATAD2B, ATE1, ATF1, ATF2, ATF4, ATF6, ATF7IP, ATG101, ATG12, ATG13, ATG16L1, ATG16L2, ATG2A, ATG3, ATG4C,
ATG7, ATIC, ATL1, ATL2, ATL3, ATM, ATMIN, ATN1, ATOH7, ATOH8, ATOX1, ATP10D, ATP11A, ATP11B, ATP11C, ATP13A1, ATP1A1, ATP1B1, ATP1B3, ATP2B4, ATP5F1B, ATP5F1D, ATP5F1E, ATP5MC1, ATP5MC2,
ATP5MC3, ATP5ME, ATP5MG, ATP5MJ, ATP5PB, ATP6AP1, ATP6V0A1, ATP6V0B, ATP6V0C, ATP6V0CP3, ATP6V0D1, ATP6V0E1, ATP6V0E2, ATP6V1A, ATP6V1D, ATP6V1F, ATP6V1G1, ATP6V1G2, ATP7A, ATP7B, ATP8A1, ATP8B2, ATP8B3, ATP9A, ATP9B,
ATPAF2, ATXN1, ATXN2L, ATXN3, ATXN7L1, ATXN7L3, ATXN7L3B, AURKAIP1, AVIL, AVPI1, AVPR1A, AXDND1, AXIN1, AXIN2, AZGP1P1, AZI2, AZIN1, B2M, B3GALNT2, B3GALT4, B3GALT6, B3GAT2, B3GAT3, B3GLCT, B3GNT2,
B3GNT3, B3GNT5, B3GNT7, B3GNT9, B4GALNT1, B4GALT3, B4GALT4, B4GALT6, B4GALT7, B9D1, BACC1, BACE1, BACE2, BACH2, BAD, BAG1, BAG2, BAG3, BAHCC1, BAHD1, BAIAP2, BAIAP2L1, BAK1, BAMBI, BANF1,
BANK1, BANP, BAP1, BARX2, BASP1, BATF2, BATF3, BAZ1A, BAZ1B, BAZ2A, BBIP1, BBOX1, BBS1, BBS10, BBS12, BBS4, BBS5, BBS9, BCAM, BCAP29, BCAP31, BCAR3, BCAS2, BCAS4, BCAT1,
BCAT2, BCL11A, BCL11B, BCL2, BCL2L1, BCL2L12, BCL2L13, BCL6B, BCL7A, BCL7C, BCLAF1, BCO2, BCOR, BCR, BCRP2, BCS1L, BDH2, BDKRB1, BDKRB2, BDNF, BDNF-AS, BDP1, BECN1, BEND3, BEND6,
BEST4, BET1, BEX1, BEX5, BFSP1, BGN, BHLHE40, BHLHE41, BHMT, BICC1, BICD1, BICD2, BICDL1, BICDL2, BICDL3P, BIK, BIN1, BIRC2, BIRC3, BIRC7, BIVM, BLID, BLM, BLOC1S1, BLOC1S1-RDH5,
BLOC1S3, BLOC1S4, BLOC1S5, BLOC1S5-TXNDC5, BLVRB, BMAL1, BMF, BMP1, BMP4, BMPER, BMPR1A, BMPR1B, BMPR2, BMS1, BNC2, BNIP1, BNIP2, BNIP3L, BOC, BOD1, BOD1L1, BOLA3, BOLA3-DT, BOLL, BORCS6,
BPGM, BPHL, BPI, BPIFA2, BPTF, BRAF, BRAP, BRAT1, BRCA1, BRCA2, BRD4, BRD7, BRD8, BRF2, BRIX1, BRK1, BRMS1, BRMS1L, BRPF1, BRPF3, BRSK2, BRWD1, BRWD1-AS1, BRWD3, BSCL2,
BTBD1, BTBD10, BTBD17, BTBD18, BTBD19, BTBD7, BTBD8, BTC, BTD, BTF3, BTG1, BTG2, BTN2A1, BTN2A2, BTN2A3P, BTRC, BUB1, BUB3, BYSL, BZW1, C10orf88, C10orf95, C11orf24, C11orf71, C11orf86,
C12orf42, C12orf56, C12orf57, C12orf75, C14orf119, C14orf132, C15orf40, C16orf86, C16orf95, C17orf100, C17orf58, C17orf75, C18orf54, C19orf12, C19orf44, C19orf53, C19orf73, C1GALT1, C1orf115, C1orf122, C1orf174, C1orf21, C1orf220, C1orf35, C1orf50,
C1orf52, C1orf54, C1orf56, C1QBP, C1QC, C1QL1, C1QL3, C1QL4, C1QTNF1, C1R, C1RL, C1RL-AS1, C1S, C20orf203, C20orf96, C21orf58, C22orf46P, C2CD2, C2CD3, C2CD4A, C2CD5, C2orf42, C2orf66, C2orf68, C2orf69,
C2orf81, C3orf18, C3orf36, C3orf49, C3orf52, C3orf80, C4orf33, C4orf46, C5orf15, C5orf22, C5orf34, C5orf63, C6orf120, C6orf132, C6orf89, C7orf57, C8G, C8orf34, C8orf48, C8orf58, C8orf76, C8orf82, C9orf163, C9orf40, C9orf50,
C9orf72, CA11, CA12, CA13, CA14, CA2, CA9, CAAP1, CAB39, CAB39L, CABCOCO1, CABLES2, CABP1, CACHD1, CACNA1A, CACNA1C, CACNA1H, CACNA1S, CACNA2D1, CACNB3, CACNG7, CACTIN-AS1, CACYBP, CAD, CADM1,
CADM2, CADPS, CADPS2, CAGE1, CALB2, CALCB, CALCOCO2, CALCRL, CALM1, CALM2, CALR, CALR3, CALU, CAMK1D, CAMK2D, CAMK4, CAMKK2, CAMLG, CAMTA1, CAMTA2, CAND1, CANT1, CAP1, CAPG, CAPN1,
CAPN10, CAPN5, CAPN7, CAPNS1, CAPRIN2, CAPSL, CAPZA2, CARD6, CARD8, CARD9, CARINH, CARM1, CARNMT1, CARS1, CARS2, CASC2, CASD1, CASK, CASKIN1, CASKIN2, CASP10, CASP2, CASP3, CASP4, CASP6,
CASP7, CASP8, CASP9, CAST, CATIP, CATSPER2P1, CATSPER4, CATSPERD, CATSPERG, CATSPERT, CAV1, CAV2, CBL, CBLC, CBLL1, CBLN2, CBR1, CBR4, CBS, CBX2, CBX3, CBX4, CBX6, CBX8, CBY3,
CC2D1B, CC2D2B, CCAR1, CCBE1, CCDC102A, CCDC107, CCDC110, CCDC112, CCDC117, CCDC124, CCDC127, CCDC14, CCDC142, CCDC144A, CCDC144BP, CCDC144CP, CCDC144NL, CCDC148, CCDC149, CCDC150, CCDC159, CCDC163, CCDC171, CCDC174, CCDC175,
CCDC178, CCDC18, CCDC180, CCDC184, CCDC24, CCDC28B, CCDC38, CCDC39, CCDC40, CCDC42, CCDC47, CCDC59, CCDC6, CCDC63, CCDC66, CCDC69, CCDC7, CCDC71L, CCDC73, CCDC8, CCDC80, CCDC82, CCDC83, CCDC85A, CCDC85B,
CCDC85C, CCDC87, CCDC88A, CCDC88C, CCDC90B, CCDC92, CCDC93, CCDC97, CCDC9B, CCER1, CCL1, CCL27, CCL8, CCN1, CCN2, CCNA2, CCNB1, CCNB1IP1, CCNB2, CCNC, CCND1, CCND3, CCNDBP1, CCNE2, CCNF,
CCNG2, CCNI2, CCNJ, CCNK, CCNL1, CCNL2, CCNP, CCNT1, CCNT2, CCNYL1, CCP110, CCPG1, CCR1, CCR10, CCS, CCSER2, CCT2, CCT3, CCZ1, CCZ1B, CD14, CD160, CD164, CD209, CD274,
CD276, CD2AP, CD2BP2, CD300LG, CD38, CD55, CD58, CD6, CD63, CD80, CD82, CD83, CD8A, CDADC1, CDAN1, CDC123, CDC14A, CDC14B, CDC20, CDC20B, CDC25B, CDC26, CDC27, CDC34, CDC37,
CDC37L1, CDC40, CDC42BPA, CDC42BPG, CDC42EP1, CDC42EP2, CDC42EP3, CDC42EP4, CDC42SE1, CDC42SE2, CDC7, CDC73, CDCA4, CDCA8, CDH11, CDH13, CDH2, CDH22, CDH23, CDH24, CDH4, CDIN1, CDIP1, CDIPT, CDK13,
CDK14, CDK17, CDK20, CDK2AP1, CDK3, CDK5R1, CDK5RAP1, CDK5RAP3, CDK8, CDK9, CDKL4, CDKN1C, CDKN2A, CDKN2A-AS1, CDKN2AIP, CDKN2B, CDKN2B-AS1, CDKN2C, CDKN3, CDNF, CDON, CDPF1, CDR2L, CDRT15P3, CDS2,
CDT1, CDV3, CDYL2, CEACAM1, CEACAM3, CEACAM5, CEACAM6, CEACAM8, CEBPA, CEBPB, CEBPD, CEBPE, CEBPG, CECR3, CELF1, CELF5, CELSR1, CELSR3, CEMIP, CENATAC, CENPA, CENPB, CENPF, CENPH, CENPL,
CENPM, CENPN, CENPO, CENPP, CENPS, CENPS-CORT, CENPV, CENPW, CEP104, CEP120, CEP126, CEP135, CEP152, CEP162, CEP19, CEP192, CEP350, CEP57, CEP57L1, CEP70, CEP85, CEP95, CERCAM, CERK, CERKL,
CERS1, CERS5, CES3, CETN3, CETN4P, CFAP161, CFAP184, CFAP20, CFAP206, CFAP20DC, CFAP210, CFAP276, CFAP299, CFAP410, CFAP418, CFAP52, CFAP58, CFAP68, CFAP69, CFAP77, CFAP90, CFAP95, CFAP97, CFD, CFL1,
CFL1P1, CFLAR, CFLAR-AS1, CGB1, CGB2, CGB7, CGRRF1, CH25H, CHAC1, CHAC2, CHAF1A, CHAMP1, CHCHD10, CHCHD4, CHCHD5, CHCHD6, CHCT1, CHD1L, CHD2, CHD3, CHD4, CHD5, CHD9, CHDH, CHEK1,
CHEK2, CHFR, CHGB, CHLSN, CHMP1B, CHMP2A, CHMP4A, CHMP5, CHMP6, CHN1, CHP1, CHPT1, CHRDL2, CHRM1, CHRNA1, CHRNA3, CHRNA5, CHRNA7, CHRND, CHRNE, CHST11, CHST12, CHST13, CHST15, CHST2,
CHST7, CHSY1, CHSY3, CHUK, CIAO1, CIART, CIB1, CIB2, CIDEB, CILP, CIMIP2C, CIMIP5, CIMIP6, CIRBP, CIRBP-AS1, CIROZ, CISD3, CISH, CITED2, CITED4, CIZ1, CKAP5, CKB, CKLF, CKLF-CMTM1,
CKS1B, CLASP1, CLASP2, CLASRP, CLCF1, CLCN2, CLCN3, CLCN5, CLCNKB, CLDN1, CLDN11, CLDN2, CLDN23, CLDN6, CLEC11A, CLEC12B, CLEC16A, CLGN, CLIC4, CLIC6, CLIP1, CLIP3, CLIP4, CLMP, CLN3,
CLNS1A, CLOCK, CLPB, CLPX, CLSPN, CLSTN2, CLTA, CLTB, CLTC, CLTCL1, CLU, CLUHP3, CLUL1, CLXN, CLYBL, CMAHP, CMC2, CMIP, CMKLR1, CMPK1, CMPK2, CMSS1, CMTM2, CMTM3, CMTM4,
CMTM7, CMTM8, CNDP2, CNEP1R1, CNIH1, CNKSR3, CNN3, CNNM1, CNNM2, CNNM3, CNNM4, CNOT10, CNOT11, CNOT4, CNOT6L, CNOT7, CNOT8, CNPPD1, CNPY1, CNPY2, CNPY3, CNST, CNTD1, CNTFR, CNTLN,
CNTNAP1, CNTNAP2, CNTNAP5, CNTROB, COA1, COA3, COA5, COBLL1, COCH, COG1, COG2, COG3, COG5, COG6, COG8, COIL, COL11A1, COL12A1, COL13A1, COL14A1, COL15A1, COL16A1, COL19A1, COL1A1, COL1A2,
COL20A1, COL21A1, COL23A1, COL26A1, COL27A1, COL2A1, COL4A1, COL4A2, COL5A1, COL5A2, COL6A2, COL6A4P1, COL8A1, COL8A2, COL9A2, COLCA1, COLEC11, COLEC12, COLGALT1, COLGALT2, COMMD2, COMMD6, COMMD8, COMT, COMTD1,
COPA, COPE, COPRS, COPS3, COPS4, COPS5, COPS7B, COPS8, COPZ1, COPZ2, COQ10A, COQ10B, COQ2, COQ5, COQ6, COQ8B, CORIN, CORO1C, CORO2A, CORO2B, CORO7, CORO7-PAM16, COX11, COX14, COX15,
COX20, COX4I1, COX6A1, COX6C, COX7A2L, COX7B, COX8A, COXFA4L3, CPAP, CPD, CPE, CPEB1, CPEB2, CPEB3, CPED1, CPLANE1, CPN2, CPNE1, CPNE2, CPNE3, CPNE4, CPNE5, CPNE7, CPNE8, CPPED1,
CPS1, CPS1-IT1, CPSF1, CPSF3, CPT1B, CPT1C, CPT2, CPZ, CR2, CRABP2, CRACR2A, CRB2, CRBN, CRCP, CREB1, CREB3, CREB3L1, CREB3L2, CREB3L4, CREB5, CREBBP, CREBL2, CREBRF, CREBZF, CREG2,
CRELD1, CREM, CRH, CRIM1, CRIP3, CRIPT, CRK, CRKL, CRLF1, CRLF3, CRLS1, CRNDE, CRTC1, CRTC2, CRTC3, CRY1, CRY2, CRYBA2, CRYBB2P1, CRYBG1, CRYM, CRYZ, CS, CSDE1, CSF1,
CSF1R, CSF3, CSGALNACT2, CSHL1, CSK, CSMD3, CSNK1A1, CSNK1G1, CSNK1G2, CSNK2A2, CSPP1, CSRNP1, CSRNP2, CSRNP3, CSRP1, CSRP2, CST9, CSTF2, CSTF3, CT62, CTBP1, CTBP1-DT, CTBP2, CTC1, CTCF,
CTCFL, CTDNEP1, CTDP1, CTDSPL2, CTH, CTHRC1, CTIF, CTNNA1, CTNNA3, CTNNBL1, CTNND1, CTPS1, CTPS2, CTR9, CTRL, CTSA, CTSC, CTSD, CTSL, CTSO, CTTNBP2, CTTNBP2NL, CTU1, CTXN1, CUL4A,
CUL5, CUL7, CUTA, CUTC, CUX1, CUX2, CWC27, CWF19L1, CWF19L2, CX3CL1, CXADR, CXCL12, CXCL2, CXCL3, CXCL5, CXorf38, CXorf58, CXorf66, CXXC1, CXXC5, CYB561, CYB561D1, CYB5A, CYB5B, CYB5D1,
CYB5R1, CYB5R4, CYBRD1, CYC1, CYP1B1, CYP20A1, CYP26B1, CYP26C1, CYP27B1, CYP2A6, CYP2U1, CYP3A7, CYP46A1, CYP4V2, CYP51A1, CYP7B1, CYREN, CYS1, CYSTM1, CYTH3, CYTH4, CYTL1, D2HGDH, DAAM1, DAAM2,
DAB1, DAB2, DACT1, DACT3, DAD1, DAGLA, DALRD3, DAPK1, DAPK2, DAPK3, DARS2, DAZAP1, DAZAP2, DBIL5P, DBNDD1, DBP, DCAF11, DCAF12, DCAF13, DCAF15, DCAF17, DCAF5, DCBLD1, DCC, DCLK2,
DCLK3, DCLRE1A, DCLRE1B, DCLRE1C, DCP1B, DCTD, DCTN1, DCTN2, DCTN4, DCTN6, DCTPP1, DCUN1D3, DCUN1D4, DCXR, DDAH1, DDAH2, DDB1, DDB2, DDHD1, DDHD2, DDI2, DDIAS, DDIT3, DDIT4, DDOST,
DDR2, DDX10, DDX11, DDX17, DDX18, DDX20, DDX21, DDX23, DDX27, DDX3X, DDX41, DDX42, DDX46, DDX47, DDX49, DDX5, DDX50, DDX52, DDX55, DDX6, DDX60, DEAF1, DECR1, DECR2, DEDD,
DEDD2, DEF6, DEF8, DEFB121, DEFB123, DEFB132, DEGS1, DEK, DEMA1, DENND1A, DENND1C, DENND2C, DENND3, DENND4B, DENND5B, DENND6B, DENR, DEPDC1, DEPDC1B, DEPDC4, DEPTOR, DESI1, DESI2, DET1, DEXI,
DFFB, DGAT1, DGAT2, DGCR2, DGKA, DGKD, DGKE, DGKH, DHODH, DHPS, DHRS13, DHRS4, DHRS4-AS1, DHRS4L1, DHRS7, DHTKD1, DHX29, DHX34, DHX35, DHX36, DHX58, DHX8, DHX9, DIAPH1, DIAPH2,
DIAPH3, DIO3, DIP2B, DIPK2A, DIRAS2, DIRAS3, DIRC3, DIS3, DISP2, DKC1, DKK1, DKK2, DKKL1, DLC1, DLEC1, DLEU1, DLEU2, DLG3, DLG4, DLG5, DLK2, DLL3, DLL4, DLX1, DLX2,
DLX3, DLX5, DMAC2, DMAC2L, DMAP1, DMC1, DMKN, DMPK, DMRTA1, DMTN, DMXL2, DNAAF1, DNAAF2, DNAAF3, DNAAF5, DNAAF9, DNAH10, DNAH3, DNAH7, DNAI7, DNAJA2, DNAJA4, DNAJB14, DNAJB2, DNAJB8-AS1,
DNAJC11, DNAJC14, DNAJC15, DNAJC16, DNAJC17, DNAJC21, DNAJC22, DNAJC27, DNAJC27-AS1, DNAJC3, DNAJC6, DNAJC9, DNAJC9-AS1, DNASE1, DNASE1L2, DNASE2, DNER, DNLZ, DNM1, DNM1L, DNM2, DNMBP, DNMT3A, DNMT3B, DNPEP,
DNPH1, DNTTIP1, DOC2GP, DOCK3, DOCK4, DOCK5, DOCK6, DOCK8, DOCK8-AS1, DOCK9, DOK2, DOK6, DONSON, DOP1A, DPAGT1, DPEP3, DPF2, DPF3, DPH1, DPH2, DPH3, DPH6, DPH7, DPP3, DPP8,
DPP9, DPY19L1, DPY19L2P3, DPY30, DPYSL3, DPYSL5, DRAM1, DRC12, DRC2, DRC8, DRD1, DRD3, DRG2, DROSHA, DSE, DSEL, DSN1, DSTN, DSTYK, DTD1, DTD2, DTL, DTWD1, DTWD2, DTX4,
DUS4L, DUSP1, DUSP10, DUSP11, DUSP12, DUSP13B, DUSP14, DUSP16, DUSP18, DUSP22, DUSP23, DUSP28, DUSP4, DUSP5, DUSP7, DUSP9, DUT, DVL1, DYM, DYNC1I1, DYNC1LI1, DYNC1LI2, DYNC2H1, DYNC2LI1, DYNLL1,
DYNLL2, DYRK2, DYRK3, DZIP1L, DZIP3, E2F1, E2F2, E2F3, E2F5, E4F1, EAF1, EAPP, EARS2, EBF1, EBF2, ECE2, ECHDC2, ECI1, ECI2, ECSIT, EDAR, EDEM2, EDIL3, EDN1, EEA1,
EED, EEF1A1, EEF1A2, EEF1D, EEF2, EEF2K, EFCAB10, EFCAB11, EFCAB12, EFCAB13, EFEMP1, EFEMP2, EFHD1, EFNA4, EFNB1, EFNB2, EFR3B, EGFEM1P, EGLN2, EGR1, EGR2, EGR3, EHBP1, EHBP1L1, EHD1,
EHD2, EHD3, EHD4, EHMT1, EI24, EID1, EID2, EID2B, EID3, EIF1, EIF1AD, EIF1B, EIF2A, EIF2AK3, EIF2AK4, EIF2B2, EIF2B4, EIF2B5, EIF2D, EIF2S1, EIF2S3, EIF3E, EIF3F, EIF3G, EIF3J,
EIF4A1, EIF4E, EIF4E2, EIF4EBP1, EIF4EBP3, EIF4ENIF1, EIF4H, EIF5, EIF5B, ELAVL3, ELF3, ELF5, ELFN1, ELFN2, ELK4, ELL, ELL2, ELL3, ELMO1, ELMO3, ELMOD1, ELMOD2, ELMOD3, ELN, ELOF1,
ELOVL1, ELOVL2, ELOVL4, ELOVL7, ELP3, ELP5, ELP6, EMC6, EMC8, EMC9, EME2, EMID1, EMILIN2, EML1, EML3, EML5, EML6, EMP2, EMSY, EMX2, EMX2OS, EN1, ENC1, ENDOD1, ENDOG,
ENG, ENKD1, ENO1, ENO1-AS1, ENOPH1, ENOSF1, ENOX1, ENPP1, ENPP4, ENTPD2, ENTPD3-AS1, ENTPD4, ENTPD6, ENTPD7, ENY2, EOGT, EOLA2, EOMES, EP300, EP400, EPAS1, EPB41L2, EPB41L4A, EPB41L4A-AS1, EPB41L4B,
EPB41L5, EPC1, EPC2, EPCIP-AS1, EPDR1, EPHA1, EPHA2, EPHA4, EPHA5, EPHA6, EPHB1, EPHB2, EPHB3, EPHB4, EPHB6, EPHX1, EPHX3, EPHX4, EPM2A, EPM2AIP1, EPN2, EPN3, EPO, EPOP, EPOR,
ESS2, FAAP100, FAM194C, FAM241A, FAM241B, FIMP1, FMC1, FYB2, GATD3, GOLM2, GON7, GPAT4, GRK2, GSDME, HDHD5, HPF1, HROB, IFT38, IL40, INAVA, INTS15, INTS6L, KCNJ5-AS1, KICS2, KNL1,
KYAT1, LIAT1, LINC01621, LINC02210, LINC02716, LINC02870, LINC02872, LINC02875, LINC02908, LINC02913, LINC03040, LINC03042, MACIR, MAIP1, MAPDA, METTL26, MIDEAS, MIR1915HG, MIR646HG, MISO1, MIX23, MRNIP, MTRES1, MTRFR, MUCL3,
MYG1, NAXD, NCBP3, NKAPD1, ODAD1, ODAD3, ODR4, PCOTH, PEX39, PGCKA1, PIERCE1, PKD1L1-AS1, POLR1G, POPDC1, POPDC1-AS1, POU2AF3, PRMT2IP, QTGAL, RAB5IF, RBIS, REX1BD, RIGI, RMC1, RRM2, RTL10,
S1PR3, SAXO5, SGF29, SLC49A4, SLIRP-OT1, SMIM29, SNHG32, SPACDR, SPINDOC, SPMIP4, STMP1, STUM, TCIM, TEDC1, TEX55, TLE5, TMEM121B, TMEM250, TMEM266, TMEM267, TRAPPC14, TRIR, TRMO, TSPOAP1, UQCC4,
UQCC6, UTP25, VMA22, VPS35L, VPS50, VSIR, WHRN, XTBD1, YJU2, YWHAH-AS1, ZFTA, ZFTRAF1, ZNF22-AS1
